Set: neural plate border
Species: Danio rerio
Database: FishEnrichr library Phenotype GeneRIF Predicted zscore
Set type: genes predicted for the term from their co-expression with genes already linked to it

Genes (57):
- alcamb (activated leukocyte cell adhesion molecule b)
- ccndx (cyclin Dx)
- cdkn1ca (cyclin dependent kinase inhibitor 1Ca)
- cdx1a (caudal type homeobox 1a)
- cdx4 (caudal type homeobox 4)
- cers2b (ceramide synthase 2b)
- chrd (chordin)
- crabp2b (cellular retinoic acid binding protein 2, b)
- ctnnb1 (catenin beta 1)
- cyp26c1 (cytochrome P450 family 26 subfamily C member 1)
- dld (deltaD)
- etv5b (ETS variant transcription factor 5b)
- fbn3 (fibrillin 3)
- fscn1a (fascin actin-bundling protein 1a)
- fzd7a (frizzled class receptor 7a)
- gli1 (GLI family zinc finger 1)
- gli2a (GLI family zinc finger 2a)
- gli2b (GLI family zinc finger 2b)
- greb1 (growth regulating estrogen receptor binding 1)
- her1 (hairy-related 1)
- her8a (hairy-related 8a)
- hes3 (hes family bHLH transcription factor 3)
- hoxb1a (homeobox B1a)
- hoxd4a (homeobox D4a)
- hsp70.3 (heat shock cognate 70-kd protein, tandem duplicate 3)
- hsp90aa1.2 (heat shock protein 90 alpha family class A member 1, tandem duplicate 2)
- id1 (inhibitor of DNA binding 1, HLH protein)
- igf2bp1 (insulin like growth factor 2 mRNA binding protein 1)
- lama1 (laminin subunit alpha 1)
- lamb1a (laminin subunit beta 1a)
- meis3 (myeloid ecotropic viral integration site 3)
- meox1 (mesenchyme homeobox 1)
- msi2b (musashi RNA-binding protein 2b)
- myf5 (myogenic factor 5)
- neurog1 (neurogenin 1)
- nkx2.7 (NK2 transcription factor related 7)
- nog1 (noggin 1)
- nrarpb (NOTCH regulated ankyrin repeat protein b)
- otx1 (orthodenticle homeobox 1)
- otx2a (orthodenticle homeobox 2a)
- pax3b (paired box 3b)
- pbx4 (pre-B-cell leukemia transcription factor 4)
- ptch2 (patched 2)
- ptmab (prothymosin alpha b)
- robo3 (roundabout, axon guidance receptor, homolog 3 (Drosophila))
- sae1 (SUMO1 activating enzyme subunit 1)
- smarca4a (SWI/SNF related BAF chromatin remodeling complex subunit ATPase 4a)
- smo (smoothened, frizzled class receptor)
- snai1b (snail family zinc finger 1b)
- sox11a (SRY-box transcription factor 11a)
- spred2b (sprouty related EVH1 domain containing 2b)
- tbx16l (T-box transcription factor 16, like)
- tcf7l1b (transcription factor 7 like 1b)
- tfap2c (transcription factor AP-2 gamma (activating enhancer binding protein 2 gamma))
- wnt3a (wingless-type MMTV integration site family, member 3A)
- wnt5b (wingless-type MMTV integration site family, member 5b)
- znfl1 (zinc finger-like gene 1)
